# hereditary spherocytosis type 5

Organism: Rattus norvegicus
Source: Alliance of Genome Resources disease annotations
Evidence codes: IEA electronic annotation

A hereditary spherocytosis that has material basis in a mutation of the EPB42 gene on chromosome 15q15.2.

Associated genes (1):
- Epb42 (erythrocyte membrane protein band 4.2): implicated via orthology, IEA based on EPB42 (Hsa)

Identifier: DOID:0110920
Synonyms: EPB42-RELATED CONDITION; hereditary spherocytosis 5; HS5; SPH5; spherocytosis type 5
Parent terms: is a autosomal recessive disease; is a hereditary spherocytosis
